Gene list: regulation of acetylcholine secretion, neurotransmission (GO:0014056)
Species: Caenorhabditis elegans
Database: WormEnrichr library Coexpression Predicted GO Biological Process 2018
Set type: genes predicted for the term from their co-expression with genes already linked to it

Genes (200):
aat-5, abts-3, ace-2, acy-1, acy-2, acy-3, aex-3, amt-3, atgp-1, avr-14, B0198.3, bug-1, cab-1, cal-4, camt-1, ccb-1, cccp-1, cdk-14, cdka-1, ceh-14, ceh-18, ceh-24, cfi-1, cha-1, che-12,
cho-1, ckk-1, ckr-2, clip-1, cmk-1, cpna-5, daf-37, daf-5, deb-1, dep-1, dgk-1, dlk-1, dop-1, dop-2, dop-3, dop-5, dyc-1, dyn-1, eat-4, egl-10, egl-19, egl-2, egl-21, egl-44, egl-8,
exc-5, exc-7, F10E7.9, F21D12.3, F54C9.7, feh-1, flp-1, flp-18, frm-3, gar-1, gar-2, gar-3, gbb-1, gbb-2, glc-3, glr-3, glr-5, gnrr-4, gpa-3, gpa-7, gpb-1, gpcp-1, grk-2, hda-4, hif-1,
hlh-30, ida-1, ist-1, jac-1, jnk-1, jph-1, K09E9.4, kcc-2, kin-1, kin-2, kin-29, kin-36, klu-1, klu-2, lad-2, lgc-39, lgc-46, lgc-50, lgc-56, lin-14, lin-18, lin-2, lin-59, lron-14, M03C11.1,
madd-4, marc-5, mca-3, mec-1, mef-2, mgl-2, mgl-3, mrp-1, nca-2, ncx-4, nep-2, nhr-3, nhr-6, nkb-1, nlg-1, nlp-14, npr-16, npr-3, olrn-1, pck-1, pde-1, pde-3, pde-4, pde-6, pdfr-1,
pkc-1, plc-1, plx-2, ptl-1, ptp-3, qui-1, rab-3, rbf-1, rga-6, rig-6, rimb-1, sad-1, saeg-1, sbt-1, scd-2, sem-4, ser-3, slo-1, slo-2, sma-9, snf-11, sng-1, snt-1, snt-4, soc-2,
sol-1, sta-1, svh-5, syd-1, syg-1, tag-180, tax-6, tbc-16, tbc-8, tmc-1, tom-1, tpa-1, trk-1, trp-1, trp-2, tub-2, twk-17, twk-39, tyra-3, ubc-17, ubc-21, unc-10, unc-103, unc-104, unc-13,
unc-14, unc-16, unc-17, unc-18, unc-2, unc-25, unc-31, unc-36, unc-41, unc-43, unc-44, unc-49, unc-53, unc-58, unc-64, unc-7, unc-70, unc-73, unc-77, unc-79, unc-80, unc-82, unc-9, zag-1, zfh-2
